# dyschromatosis symmetrica hereditaria

Organism: Homo sapiens
Source: GenCC gene-disease validity submissions

Genes (1):
- ADAR (adenosine deaminase RNA specific): definitive (autosomal dominant, Ambry Genetics); strong (autosomal dominant, Labcorp Genetics (formerly Invitae)) PMID:22974014 PMID:24826352; supportive (autosomal dominant, Orphanet) PMID:12916015; definitive (autosomal dominant, G2P) PMID:12916015 PMID:15146470; 1 more

Identifier: MONDO:0007483
